Set: abnormality of macrophages
Species: Homo sapiens
Database: Harmonizome dataset GWASdb SNP-Phenotype Associations
Description: An abnormality of macrophages. (Human Phenotype Ontology, HP_0004311)
Link: http://jjwanglab.org/gwasdb/gwasdb2/gwasdb2/go_trait/HP:0004311
Set type: phenotype
Association: gene-phenotype associations by manual GWAS curation
Measurement: genetic association by data aggregation from genome-wide association and other genetic association studies

Genes (216):
LACC1 HLA-DPB1 HLA-DPA1 CCDC122 HLA-B LOC100130357 TBC1D7 PACRG NTRK3 TNFSF15 ADAM12 PSORS1C1 ANGPT4 CLN8 SCN9A PTPRM MICAL3 LPAR1 TNS3 RBFOX1 HAND2-AS1 GABRG2 PRKCE CRX SCNN1A
KIAA1671 ANK2 NHERF2 IL10 RIPK2 FILIP1 C6orf15 ANXA11 CCHCR1 HLA-DRA MICA HLA-DQB1 TSBP1 MOG BTNL2 ERAP1 VARS2 POLR1HASP HCP5 KLRC4 STAT4 ASTN2 PSORS1C2 TFCP2L1 CSMD1
HLA-F-AS1 MICB HLA-C DDR1 MUCL3 HLA-DOB CDH4 CRPPA DDX39B PLAC9 LTA HCG18 MATN4 RNF175 TAP2 ALS2CL TRIM26 NFKBIL1 SEPHS1 GRIK4 AHCY FOXP1 ARHGEF28 CLASP2 DHDDS
MCPH1 SH3GL2 ATP6V1G2 ATP6V1G2-DDX39B CCDC180 GPA33 CFAP77 RPS6KA4 UPP2 CNTN4 HLA-F SFTA2 PTAR1 CDC42BPG KDM4C PPTC7 IL23R GNG2 GPM6A POU5F1 MAGI2 KLRK1 HCG27 FBXL2 ROBO2
MUC22 RPTOR DOCK4 GALNT15 AGBL1 WWC1 UBP1 PHACTR2 NSMCE2 GPR75-ASB3 SCHIP1 SHANK1 MCF2L2 DCC DISP2 ZC3H13 CDK19 WDFY4 TMEM35A LOC647323 UROC1 LDB2 CNOT2 EFCAB11 AVEN
PPP1R10 MDC1 KIF26B JARID2 ASIC2 PCDH7 TBC1D22A LUZP2 ERLEC1 RYR2 IL1R2 PDZRN4 SDK2 MS4A15 SLC36A1 WWTR1 CACNG4 KTN1 POU6F2 PCSK6 LOC339298 NUTM1 CCDC42 NOD2 ASB3
CDCP1 PENK FAM169BP LPP PRNT IKZF5 LOC100287329 DAAM1 ALDH9A1 CKMT2 ACSBG1 FXYD5 ERC2 FYCO1 ILDR1 KANK1 CDHR3 ZBTB7C NPHP4 AGTR1 CDSN ARPC1A PPM1L PDZD2 ARMC9
MYL2 TMPRSS4 MYO1D TCF19 FRMD4A CPVL STIM1 L3HYPDH GLIS3 PRAG1 LINGO2 NNT CALN1 STK32B ZNF385D BSN PLGRKT ZNF451 WWOX MACROD2 BEST3 MORN5 STMN2 TP73 ZPBP
MTCH1 LOC401324 CTNNA2 UBAC2 FNDC1 CDC42BPA LDLRAD3 TMEM44 ST8SIA5 APCDD1L NTN1 MSRA PRR5L RSPO4 UBASH3B MS4A10
